# MAGEB1

Organism: Homo sapiens
Source: Harmonizome dataset Pathway Commons Protein-Protein Interactions
Set type: interacting protein
Association: protein-protein associations from low-throughput or high-throughput protein-protein interaction data
Measurement: association by data aggregation

melanoma antigen family B1. This gene is a member of the MAGEB gene family. The members of this family have their entire coding sequences located in the last exon, and the encoded proteins show 50 to 68% sequence identity to each other. The promoters and first exons of the MAGEB genes show considerable variability, suggesting that the existence of this gene family enables the same function to be expressed under different transcriptional controls. This gene is localized in the DSS (dosage-sensitive sex reversal) critical region, and expressed in testis and in a significant fraction of tumors of various histological types. This gene and other MAGEB members are clustered on chromosome Xp22-p21. Multiple alternatively spliced transcript variants encoding the same protein have been found for this gene, however, the full length nature of some variants has not been defined. [provided by RefSeq, Jul 2008] (NCBI Entrez Gene Database, 4112)

Genes (7):
EID2 EID3 NEDD4L NSMCE4A SRPK1 SRPK2 UBC

Link: http://www.ncbi.nlm.nih.gov/gene/4112
